# L-methionine (R)-S-oxide reductase activity

Organism: Bos taurus
Source: Gene Ontology annotations
Aspect: molecular function
Evidence codes: IEA electronic annotation; ISS sequence or structural similarity

Catalysis of the reaction: [thioredoxin]-disulfide + L-methionine + H2O = L-methionine (R)-S-oxide + [thioredoxin]-dithiol.

Genes annotated directly (3):
- MSRB1 (methionine sulfoxide reductase B1): enables, IEA; ISS
- MSRB2 (methionine sulfoxide reductase B2): enables, IEA
- MSRB3 (methionine sulfoxide reductase B3): enables, IEA

Identifier: GO:0033745
Parent terms: is a oxidoreductase activity, acting on a sulfur group of donors, disulfide as acceptor
